GO term: regulation of embryonic development
Species: Macaca mulatta
Database: Gene Ontology annotations
Description: Any process that modulates the frequency, rate or extent of embryonic development.
Identifier: GO:0045995
Parent terms: is a regulation of multicellular organismal development
Regulates: regulates embryo development
Child terms with annotated genes: inhibition of neuroepithelial cell differentiation (1); regulation of gastrulation (5); positive regulation of embryonic development (11); negative regulation of embryonic development (1)
Aspect: biological process
Evidence codes: IEA electronic annotation

Genes annotated directly: involved in, IEA (27):
ACTL6A, BAG6, DHX36, G7N316, INO80, INO80C, INO80D, INSR, LAMA2, LAMA3, LAMA4, LAMA5, MBIP, NFRKB, NIPBL, NOCT, RAB14, RACGAP1, RUVBL1, SGF29, SOX17, TADA2A, TADA3, TFPT, TRIP12,
YEATS2, YY1

Further genes annotated to more specific terms (15):
- POGLUT1 (protein O-glucosyltransferase 1)
- WNT3A (Wnt family member 3A)
- OSR1 (odd-skipped related transcription factor 1)
- PLCB1 (phospholipase C beta 1)
- SFRP2 (secreted frizzled related protein 2)
- LHX1 (LIM homeobox 1)
- B4GALT5 (beta-1,4-galactosyltransferase 5)
- WNT1 (Wnt family member 1)
- WNT4 (Wnt family member 4)
- TENM4 (teneurin transmembrane protein 4)
- ZBED3 (zinc finger BED-type containing 3)
- RBM19 (RNA binding motif protein 19)
- PAFAH1B1 (platelet activating factor acetylhydrolase 1b regulatory subunit 1)
- MSX1 (msh homeobox 1)
- CRB2 (crumbs cell polarity complex component 2)
